# Anterior chamber anomalies

Organism: Homo sapiens
Source: DisGeNET, all sources
Class: Congenital Abnormality

Score 0.1 to 0.3 (17):
- JAG1 (jagged canonical Notch ligand 1)
- CYP1B1 (cytochrome P450 family 1 subfamily B member 1)
- EYA1 (EYA transcriptional coactivator and phosphatase 1)
- FGFR1 (fibroblast growth factor receptor 1)
- FOXC1 (forkhead box C1)
- MITF (melanocyte inducing transcription factor)
- MYOC (myocilin)
- NDP (norrin cystine knot growth factor NDP)
- PIK3R1 (phosphoinositide-3-kinase regulatory subunit 1)
- PITX2 (paired like homeodomain 2)
- MASP1 (MBL associated serine protease 1)
- COLEC10 (collectin subfamily member 10)
- KLHL7 (kelch like family member 7)
- ELMO2 (engulfment and cell motility 2)
- COLEC11 (collectin subfamily member 11)
- CHST14 (carbohydrate sulfotransferase 14)
- ASXL1 (ASXL transcriptional regulator 1)

Score below 0.1, mostly text-mined (1):
- ABL1 (ABL proto-oncogene 1, non-receptor tyrosine kinase)

UMLS: C3152182
